protein heterodimerization activity
Arabidopsis thaliana, Gene Ontology annotations

Binding to a nonidentical protein to form a heterodimer.

Identifier: GO:0046982
Parent terms: is a protein dimerization activity
Aspect: molecular function
Evidence codes: IDA direct assay; IEA electronic annotation; IPI physical interaction; NAS non-traceable author statement; TAS traceable author statement

Genes annotated directly (49):
- WIP1 (WPP domain interacting protein 1): enables, IPI with WIP2 PMID:17600715
- ZFP7 (zinc finger protein 7): enables, IPI with bZIP1 PMID:20080816
- bZIP1 (basic leucine-zipper 1): enables, IPI with BZO2H3 PMID:16709202; IPI with BZO2H3 PMID:20080816; IPI with bZIP44 PMID:20080816; IPI with BZO2H1 PMID:20080816; 3 more
- BZO2H3 (bZIP transcription factor family protein): enables, IPI with bZIP44 PMID:16709202; IPI with GBF6 PMID:16709202; IPI with bZIP1 PMID:16709202; IPI with BZIP53 PMID:16709202; 6 more
- BZO2H1 (bZIP transcription factor family protein): enables, IPI with BZIP53 PMID:19531597; IPI with BZO2H3 PMID:20080816; IPI with bZIP1 PMID:20080816
- LBD16 (lateral organ boundaries-domain 16): enables, IPI with LBD18 PMID:28336771
- NSI (nuclear shuttle interacting): enables, IPI with AT1G26220 PMID:39349166; IEA
- AGL24 (AGAMOUS-like 24): enables, IPI with AP1 PMID:16679456
- BKI1 (BRI1 kinase inhibitor 1): enables, IPI with BRI1 PMID:16857903
- FTA (farnesyltransferase A): enables, IPI with PGGT-I PMID:11500541
- BRIZ2 (zinc finger (C3HC4-type RING finger) family protein): enables, IDA PMID:20810661
- ATE2F2 (winged-helix DNA-binding transcription factor family protein): enables, IPI with DPB PMID:16920782
- KELP (transcriptional coactivator p15 (PC4) family protein (KELP)): enables, IPI with KIWI PMID:35498668
- SUF4 (zinc finger (C2H2 type) family protein): enables, IPI with FRL1, FRL1 PMID:17138694
- BLH1 (BEL1-like homeodomain 1): enables, IPI with OFP1 PMID:15781858
- LRB1 (BTB/POZ/Kelch-associated protein): enables, IPI with POB1 PMID:22732244; IEA
- AT5G60140 (AP2/B3-like transcriptional factor family protein): enables, IPI with VDD PMID:27338615
- ECR1 (E1 C-terminal related 1): enables, NAS PMID:9624055
- BZIP53 (basic region/leucine zipper motif 53): enables, IPI with BZO2H3 PMID:16709202; IPI with BZO2H1 PMID:19531597; IPI with BZIP25 PMID:19531597; IEA
- URH2 (uridine-ribohydrolase 2): enables, IDA PMID:30787180; IEA
- FRI (FRIGIDA-like protein): enables, IPI with SUF4 PMID:17138694
- SNX2b (sorting nexin 2B): enables, IPI with SNX2a PMID:21156856
- KIWI (ssDNA-binding transcriptional regulator): enables, IPI with KELP PMID:35498668; IPI with PRHA PMID:9681033
- BAK1 (BRI1-associated receptor kinase): enables, IPI with BRI1 PMID:15548744
- STY1 (Lateral root primordium (LRP) protein-like protein): enables, IPI with LRP1 PMID:16740146
- URH1 (uridine-ribohydrolase 1): enables, IDA PMID:30787180; IEA
- LUG (transcriptional corepressor LEUNIG): enables, IPI with SEU PMID:16679456
- VDD (VERDANDI): enables, IPI with AT5G60140 PMID:27338615
- WIP2 (WPP domain interacting protein 2): enables, IPI with AT4G26450 PMID:17600715
- AT1G26220 (Acyl-CoA N-acyltransferases (NAT) superfamily protein): enables, IPI with NSI PMID:39349166; IEA
- AT1G36390 (Co-chaperone GrpE family protein): enables, IPI with EMB1241 PMID:30927692
- POB1 (POZ/BTB containin G-protein 1): enables, IPI with LRB1 PMID:22732244; IEA
- PDX1.2 (pyridoxine biosynthesis 1.2): enables, IPI with PDX1.2 PMID:16766694
- bZIP2 (basic leucine-zipper 2): enables, IPI with BZO2H3 PMID:16709202; IEA
- BRIZ1 (zinc finger (ubiquitin-hydrolase) domain-containing protein): enables, IDA PMID:20810661
- VND7 (vascular related NAC-domain protein 7): enables, IDA PMID:18445131
- AXS1 (UDP-D-apiose/UDP-D-xylose synthase 1): enables, IPI with AXS2 PMID:32662159
- BZIP25 (basic leucine zipper 25): enables, IPI with BZIP53 PMID:19531597; IPI with BZO2H3 PMID:20080816; IPI with bZIP1 PMID:20080816
- OBE1 (potyvirus VPg interacting protein (DUF1423)): enables, TAS PMID:18403411
- LBD18 (LOB domain-containing protein 18): enables, IPI with LBD16 PMID:28336771
- BRI1 (Leucine-rich receptor-like protein kinase family protein): enables, IPI with BAK1 PMID:15548744
- bZIP44 (basic leucine-zipper 44): enables, IPI with BZO2H3 PMID:16709202; IPI with bZIP1 PMID:20080816; IEA
- PRMT4A (protein arginine methyltransferase 4A): enables, IPI with PRMT4B PMID:18660432; IEA
- PRMT4B (protein arginine methyltransferase 4B): enables, IPI with PRMT4A PMID:18660432; IEA
- GBF6 (G-box binding factor 6): enables, IPI with BZO2H3 PMID:16709202; IEA
- SHI (Lateral root primordium (LRP) protein-like protein): enables, IPI with LRP1 PMID:16740146
- SEU (SEUSS transcriptional co-regulator): enables, IPI with LUG PMID:16679456
- PDX1.1 (pyridoxine biosynthesis 1.1): enables, IPI with PDX1.1 PMID:16766694
- PDX2 (pyridoxine biosynthesis 2): enables, IPI with PDX2 PMID:16766694

Genes annotated directly: enables, IEA (94):
AT1G07660, AT1G07820, AT1G08170, AT1G09200, AT1G13370, AT1G22270, AT1G31240, AT1G75600, AT1G78190, AT2G28720, AT2G37470, AT3G02160, AT3G09480, AT3G27360, AT3G45930, AT3G46320, AT3G53650, AT3G53730, AT4G40030, AT4G40040, AT5G02570, AT5G10390, AT5G10400, AT5G10980, AT5G12910,
AT5G15570, AT5G19490, AT5G50930, AT5G59690, AT5G59970, AT5G65360, AT5G65540, bZIP5, bZIP6, bZIP7, EER4, GAMMA-H2AX, H2AXA, HIS4, HTA10, HTA11, HTA12, HTA13, HTA2, HTA4, HTA6, HTA7, HTA8, HTA9, HTB1,
HTB11, HTB2, HTB4, HTB9, HTR11, HTR12, LEC1, MGH3, NF-YB1, NF-YB10, NF-YB11, NF-YB12, NF-YB13, NF-YB2, NF-YB3, NF-YB4, NF-YB5, NF-YB6, NF-YB7, NF-YB8, NF-YC1, NF-YC10, NF-YC11, NF-YC12, NF-YC13,
NF-YC2, NF-YC3, NF-YC4, NF-YC5, NF-YC6, NF-YC7, NF-YC8, NF-YC9, RAT5, TAF11, TAF11b, TAF12, TAF13, TAF4, TAF4B, TAF6B, TAF8, TAFII21, TAFII59

Shown not to apply (2):
- NAC3 (NAC domain containing protein 3): enables, IPI with NAC6 PMID:16359384
- NAC6 (NAC domain containing protein 6): enables, IPI with NAC3 PMID:16359384
